ear
Homo sapiens, Harmonizome dataset TISSUES Text-mining Tissue Protein Expression Evidence Scores

The organ of hearing. (BRENDA Tissue and Enzyme Source Ontology, BTO_0000368)

Set type: tissue
Association: protein-tissue associations from automated text-mining of biomedical literature
Measurement: association by text-mining

Genes (1881):
GJB2, MYO7A, CDH23, SLC26A4, ATOH1, PCDH15, POU4F3, COCH, OTOF, KCNQ4, SLC26A5, USH1C, STATH, CD79A, MYO15A, WHRN, TMC1, MYO6, BPIFA2, NTF3, TECTB, BDNF, NOTCH1, GJB6, ESPN,
DNAH8, TAC1, KCNE1, KCNJ10, LYZ, ATP2B2, CRLF1, EYA1, AQP5, BSND, KCNQ1, TMC2, RPS19, MYO1C, POU3F4, FOXI1, CA6, AMY1C, AMY1B, AMY1A, TECTA, CLRN1, HTN1, TMPRSS3, PAX2,
KCNMA1, NOX3, CALM2, CALM3, CALM1, PJVK, TMIE, VANGL2, PTPRQ, PLS1, OTOP1, CHD7, HHLA1, OTOG, CALB2, LTF, CALB1, STRC, STRCP1, USH2A, OTOS, MYO1E, SLC12A2, CLCNKB, MYH14,
CALCA, A1BG, NEUROG1, GSDME, CHRNA9, FGF3, GRXCR1, BMP4, GJB3, CST4, CASP3, CLDN14, MCOLN3, PDSS1, ACP3, BARHL1, HMX3, LPO, SYP, MUC5B, FGF10, OTOL1, PVALB, HES5, ACHE,
FBXO2, CHRNA4, CHAT, EYA4, NEUROD1, COLQ, ATP6V1B1, PATE1, PRH2, ALB, USH1G, MAML2, OCM2, UBIAD1, FOS, NF2, COL11A2, JAG1, SLC17A8, P2RX2, NGF, TMPRSS4, SOX10, GDNF, CLCNKA,
DNTT, DLX5, OTX1, SIX1, SOD2, MYO3A, OTOP2, COL11A2P1, VIP, OTOP3, OSCAR, OTOR, JUN, GBX2, SOX2, CTBP2, B4GALT5, OCM, DNASE1, ADGRV1, TRIOBP, PIP, AQP6, TP53, EPHB3,
HOXA1, HMX1, PTPRR, MUC7, PRH1, ATP6V0A4, GFI1, GRIA4, MGAM, KCNE3, CHRNA10, MYH15, FGF1, AQP1, TRPV4, OTOA, ACTG1, MMP8, EPHA4, GLB1, JAG2, PRPF3, HMX2, HOXA2, PDZD7,
ATP6AP1, CRTC1, TPRN, PGRMC1, AQP2, BLOC1S6, PCNA, GATA3, IGLL5, AQP4, FGF8, KRT14, COL4A5, MARCHF7, INS, SLC25A16, SMUG1, SLITRK6, SLC44A2, NPS, NTF4, ENO2, ALPP, CST5, CEACAM16,
HSPA4, ALPG, ALPL, FBXO11, TNF, TRPA1, ERBB2, DMBT1, DLL1, POU4F1, LFNG, MIB1, NDP, OTX2, FTL, LOXHD1, IL1B, VEZT, SCNN1A, SLC17A7, GJB4, FTH1, PCNX3, KRT7, CSN3,
TBX1, CABP4, SDF4, FUT2, SMPX, FGF2, LHFPL5, TBC1D24, IGF1, ENTPD5, STT3A, ELMOD1, MSX1, MYO1F, POU4F2, MAPK8, HTRA3, CRYM, FGFR3, P2RY2, MYH9, MIR96, PRB2, CD4, SLC12A1,
FOXG1, NGFR, PAX3, MIR183, CAT, CA2, SLC1A3, FN1, THRB, FSCN1, ATP2B1, EGFR, WDR1, CLDN9, MNX1, CASP9, GPX4, GPX1, ACTB, MITF, MUC19, PDYN, SLC10A1, GPX5, NPR1,
CEMIP, KCNA1, PDZD11, TACR1, FOXI2, GUCY2C, SHH, FGFR1, TYR, SFTPC, PCDH11Y, GRIA1, NTN1, RDX, RAB3D, SIGLEC10, MYO7B, FZD6, PCDH11X, ENDOG, MUC2, FCHSD1, ZAN, CAPN1, AQP3,
ELP1, MUC4, DDTL, CELSR1, LRIG3, CLIC5, MUC20, ODC1, NES, PAX8, TUBE1, HCN1, EPHB2, NOXO1, VAMP8, TH, MSRB3, LATS1, B4GALT3, B4GALT2, STX4, TRIM37, SYBU, AVP, TXNRD2,
GRXCR2, KCNQ5, COL11A1, KCNC1, FGFR2, ELMOD2, CFTR, METTL13, CHGA, KRT5, SYT2, HTN3, MYLK, DECR1, AMER1, GAD2, PRTN3, OPRPN, CDH1, PHEX, TGFB1, MPZ, ISL1, CDKN1B, DNAJC5B,
EFNB2, TNC, NOS3, EFS, MUC1, FZD3, HSPA4L, NR3C1, CYLD, HEY2, DLX3, ETV6, ADCY2, PDZK1IP1, PHTF1, POMC, FXYD6, DACH1, TCOF1, SLC12A7, SLPI, FSCN2, RAB27A, TRPC7, EPB41,
TRPV1, EFTUD2, TRPV5, FGF19, GJA1, NPPA, COL4A3, SLC4A11, TSPO, ARTN, LALBA, EFNA2, FGF20, ICAM1, ITGA2, AAAS, NOG, BAX, CPXM2, COL9A1, DBH, EIF4G2, CASP8, PTK7, BSN,
BCHE, NCOA1, ADRA1D, VAMP1, AQP7, CD68, NPY, NKX3-2, PRICKLE2, EPS8, WFS1, DLX6, DIAPH3, TF, ILDR1, FZD4, CYP26C1, KCNMB1, DEFB1, CABP2, SLC26A6, AIFM1, KCNQ2, ATP11A, RAB26,
FBN2, ANK1, PRB4, SAT1, TRIM21, AKT1, SHC4, P2RX7, CBLN1, KCNK6, RYK, TWF2, COL4A4, NEDD4L, DNM2, HCN4, PRDM7, MALT1, TMC3, GFAP, C1QA, SST, TSPEAR, HCN2, IL1A,
MECOM, TRPV6, EDNRB, CTSB, PTCH1, ELMOD3, SOX21, CIB2, NSF, HSPG2, CACNA1D, WIPF2, TG, KLF10, KNCN, GAP43, LHFPL3, DNER, TJP1, VANGL1, GRIN2A, TRPC3, HSD11B2, COL9A3, TSHZ1,
TBCE, DSTN, PLG, TRIM71, STXBP3, HAND2, PLA2G1B, HPN, PROX1, RIMBP2, CCDC50, SYT1, NID1, TLR2, NOXA1, PTGDS, GRIN2B, B2M, LMAN1L, DVL2, CLDN11, XPA, PRPS1, SHC2, KRT10,
RNASEH2A, TNFRSF11B, SOX9, CXCL8, MISP, ESR1, KLK1, IL6, MYO1B, DHX29, CNTF, DEFB4A, MMP9, HEY1, PRKAR1A, EZR, B4GALT1, GLS, FLCN, ASIC2, BMP5, HBA2, PTH, KCNJ16, ZIC1,
CRP, SLC26A2, TLR4, MAP2, RYR1, MARVELD2, KCNA10, CST1, ELANE, CD34, PIPSL, SLC17A6, ALYREF, SLC25A21, LMX1A, KRT20, MPO, P2RX4, VAMP2, SGK1, FGF16, HMGA2, NR2F1, LRP2, ENTPD2,
IARS1, PFN4, HBA1, KCNE5, CDKN2A, SAMD4A, CA3, FLT1, SLC26A7, MUC17, MCAT, SERPINA4, DONSON, HSF1, MAPK14, CARD16, PDLIM7, TNFRSF1B, NR3C2, SERPINA1, SLC7A14, CNOT12, BEST2, MUC15, WNT8A,
GLS2, SRRM4, DUSP9, HK1, CHST15, NPTXR, SCN8A, SRC, FRY, MUC16, ACE, LMAN2, HAS1, HMOX1, BMP7, SLC4A4, TFB1M, HIF1A, DUOX2, AP1B1, GALNT14, ID1, CACNA1A, SKP1, HOXB1,
EMILIN2, AMY2A, OSBPL6, CST3, NEFH, DICER1, NEFL, ADCY9, NCAM1, GRP, KPTN, UCN, TFF3, CATSPER2, ECI1, UBR1, PFN2, NT5E, KCNK1, BMP2, BMP8A, BCL2, EARS2, NF1, FZD1,
RAB8B, MMP2, PFN1, SFTPB, KCNJ12, CYP26A1, DUOX1, EYA2, WNT3A, AR, NARS1, MYRIP, PLBD1, DEFB123, NEFM, TPM1, CSN1S1, RERE, SYN1, CLDN7, MUC13, EPHB1, S1PR2, NOB1, ATP1A1,
PANX1, COL2A1, PPY, KNG1, AMER3, RPS6, GSR, LRATD1, PDE4DIP, VSX1, ZNF347, RNASE3, SP3, SERPINB8, CDH19, RAB28, SLC25A14, DNAAF1, PSAP, SSC5D, NOS1, SOX3, ATP2B3, ACIN1, P2RY6,
SUN1, PNRC1, CNOT8, PRKCH, CMIP, TIMM8A, GSC, TUBA1A, LHX3, PLS3, EMG1, METRN, CRABP1, CDC42, CDS1, KCNQ3, SLC2A5, NPPC, EML2, KIF9, TMEM126A, DES, EMILIN1, TUB, NRTN,
DNAJC5, KRT8, S100A1, SPTBN5, PANX2, EWSR1, KRT16, LAP3, CDKN1C, PEX19, SPP1, MUC6, MYO1H, SNN, CREB1, GSTA4, BCL2L1, RPL38, C11orf58, KRT18, CANX, CAPNS1, SCN10A, NR2F6, PPBPP1,
ADCY8, HRAS, PDCD5, CAST, GAPDH, P2RX1, CLMP, DFFB, PPM1M, PPP2R2D, SALL1, CAPN14, EPS8L2, CD44, MPP3, KLK3, GON4L, STX3, KCNA2, ATP1A4, EPHA7, ATP12A, RBPJ, MFSD1, GALNT7,
HMG20B, CST2, TBK1, ARSG, ATP4A, STX6, ANKRD22, ARHGAP12, MUC12, KIFBP, AGO2, S100A7A, GUSB, ADCY6, ADAM9, VAMP3, BLOC1S5, ITGA8, NTS, CHRM3, GSTA3, MAPT, ZNF239, ZNF233, EFNB1,
REN, CPPED1, VAMP4, XPC, BPIFB4, AVPR2, ERGIC2, PPEF2, EIF2AK3, PROK2, PTPRC, TMPRSS5, FRZB, CTSD, SOX8, ATG4B, COL4A1, SLC7A5, PCLAF, NOX1, CLEC3A, MCM8, GCG, TBL1X, BPI,
PSPN, CDHR2, AMY2B, TCERG1L, APPL1, MKS1, PRICKLE1, KCNN4, SLC12A6, MKI67, KCNAB1, MAFB, TGFB3, ARL2, ADCY1, NOTCH3, GSTT4, COL4A6, CCK, GSTT1, SELL, MAP1B, EXPH5, NKX2-1, PITPNM1,
PTEN, BEST3, DPAGT1, S100A8, B3GAT1, NUMB, ALG10B, GSTA2, PIGR, LSS, HINT1, MYO5A, SF3B4, UBE3B, ADRB1, SPAG6, SLC26A9, CNGA4, GSTA1, TBX18, ABR, DTNA, FLNA, HASPIN, EFNB3,
SCGN, MCOLN2, BMP8B, ZNF664, CLEC2B, CD5, BPIFB3, AKAP6, ARL5B, WFIKKN1, S100A6, IFT122, PRL, CLEC10A, FGF5, ADCYAP1, GPANK1, THRA, ANXA6, DYNC2LI1, UBB, ESR2, CFD, CCND1, ARFGAP3,
GLUL, ADAM28, TRPV2, ERBB3, ANO8, CDH2, MYO3B, FSCN3, ARF1, PLAT, MSN, SSTR1, CA10, LMOD1, SYPL1, MYH1, CDKN2D, MAP4, KCTD1, MS4A2, FIGNL1, MACROD2, SMO, PCDH1, AGAP2,
PACSIN1, TBC1D10A, TBL1Y, ATP2A2, GSTM1, VWF, SLC25A25, OCLN, MBP, KCNJ15, CLDN10, SYTL4, PDPN, FZD7, WNT7A, CELSR2, PLAG1, DLG3, IGHA1, KCNE2, ID3, G6PC1, DCT, LAMA3, NOTCH4,
XIAP, TFAP2A, FGF7, POLG, CDS2, GRIK1, OPA1, LGR5, NECTIN1, CIDEB, CTSC, PITPNM3, SCGB1A1, GALNT12, WNT5A, CRCP, EDN3, APP, MMRN1, PYCR1, TRPC5, COQ6, RAC1, GLI3, PAPSS1,
ASCL3, PITPNM2, CLDN3, GRM1, SCAND2P, P2RX3, ANOS1, DVL1, MMP3, MDH2, LRRC4C, VASP, CHRNA1, AGPS, TIMM8B, PTPRJ, WNT9A, IGHV1-2, TOB1, MGAT4C, TTYH1, MIF, ASIC1, RPIA, FGFR4,
COL1A2, PENK, B4GALNT2, SLC12A4, SLC25A27, SOX13, TRPV3, RHO, PARP1, FUT4, NCS1, SIPA1, RASGEF1A, PANX3, CIB1, CARD6, GDF6, SCN3A, CD19, ANXA4, SMAD5, MGP, STAB2, SLC17A5, CLDN1,
ZHX2, RARS1, MYOF, ZNF185, CACNG2, FASLG, SCRIB, ADCY4, BPIFA1, CDH7, IFNA2, MCAM, GATA2, HM13, KCNMB4, GPX6, HOPX, CYS1, NPR3, TIMP1, SLC31A2, PCDH8, PSIP1, LGI2, SFTPD,
LRP5, KRT24, CDH4, MRS2, CELSR3, GSN, RAC3, ERBB4, EVI5, INSC, CEMIP2, EDN1, BMP10, ADAM23, VEGFA, ADCY7, APOD, RASGEF1B, MLANA, CACNA1F, SIX4, ANO1, TEKT2, PEX5L, TGOLN2,
MMP7, PAX5, GPSM2, MYCL, PKD2L1, RIPOR2, NGEF, CNGA3, SYNJ2, PKD1L3, EPB41L1, SKA1, SYT4, TRPM1, CASP6, SIK3, LMO4, BTD, MAP3K9, GFI1B, CARD10, EHD4, GJC2, ALDH1A3, TRPM4,
IFT140, IFT52, CHRNG, CDH20, SLC26A3, CDHR1, ATP8B1, KIF3C, RAB15, ADAM22, PCDH18, PDE6C, ATP8A2, ANO3, IFT172, PSMC3IP, CPLX3, NLRP4, SPRY3, KCTD12, CAMK2B, CASP14, ESRRB, RGS9BP, CGN,
ATP1B2, BCLAF1, PXK, GCLC, PAK5, SHROOM2, CRIP2, RIMS2, SPTB, S100A5, HOXB5, OLFM1, HES6, SOBP, FGD1, MBNL2, HPCA, BTAF1, ST3GAL5, CAPRIN1, ARHGAP17, FZD9, PDE9A, WNT11, RIC3,
FKBP8, PRKG1, PEF1, SLC16A6, NRARP, SCN11A, PTGFR, LIG3, KCNA5, NLRP2, HINT2, PSMA3, SPNS2, MRI1, CYTH1, DDR1, NCBP1, CYBA, KITLG, TSPAN1, SLC8A2, CNGA2, TAP1, CAMK2G, SAA1,
EDNRA, GSDMA, CSMD1, EHD2, SEMA6A, EFNA3, PDGFB, KCNN2, MAP1S, CNGB1, FAT3, CABP5, NINL, ZNF222, PLEKHG4, KIF3A, IVL, SRRM2, ANXA5, NMRK2, FZD2, IFT57, FCHSD2, PROKR2, SLC4A7,
DST, UNC45A, DDX24, UNC45B, SLC22A2, MED13, SEMA6B, CLDN12, TAOK1, RAB27B, HES7, PARD6B, KCNA6, DDOST, ENOX1, CCDC62, TSPAN16, DNM3, RGS18, CLCN2, SCAMP2, CEBPG, KCTD5, CRB3, CASK,
ODF2, PRDX3, RBP1, CPLX1, AXIN2, LMO3, SCAMP1, MAP3K13, CAPN2, CALCB, SLC12A3, ARSA, GNB5, UBE2K, SNCB, MBTPS1, SLC2A1, LRRC26, GJC3, EXOC6, PLCB1, KRT86, ARHGEF1, EREG, FLG,
NHERF2, CYP26B1, SIRT4, NEDD4, PROS2P, CLASP2, CEP104, EXOC5, RND1, SLC16A7, KIR2DL3, DDO, ATP8A1, KRT17, EPHA6, NPTX2, BTG3, AHCYL2, RBBP8, GDI2, CLGN, KIR2DL1, P2RY1, GRIA2, NAPA,
BET1, KRT4, COBL, GPR139, S100A3, FGF18, TRADD, PRMT8, GTF2IRD1, CTNS, OR4F29, NOP2, EXOC7, PDE8A, CCNI, KCNN1, ALDH1A2, KCNB1, RSPO2, ESYT1, PCDH17, LRIG2, SEMA6D, COL3A1, EXOC3,
SSTR2, IRF6, TJP2, PCDH7, RFC2, PCDH9, DSC1, MADD, MDK, GRM7, SORT1, OPRK1, ACER3, SCNN1G, SLC44A1, PLCE1, RCAN1, HDAC2, GYG1, NTSR1, CCKAR, MBD1, INPP5A, FZR1, CACNA1H,
F2RL1, HSPA1A, SLC19A2, PDLIM1, MEOX2, ERG, ERAS, RAB1B, KRT13, SZRD1, DUSP7, ALDH18A1, FABP9, DACH2, LGALS8, KCNK4, KRT1, SPRY4, PNPT1, ANO6, PDE1C, PDCD4, KCNK10, MAP4K4, PDGFA,
MRAP, GJB1, AZGP1, UNC5C, FSTL1, HCN3, EVC2, STXBP1, CLDN4, CAMK4, RIPK3, OPN5, TGFBR3, SLC9A9, UBE2S, RER1, SMAD6, OR10R2, LAMA2, C1QB, NGDN, SGK3, SLCO1C1, SHB, LRSAM1,
PLCD1, RAB3B, MAPRE2, RBX1, KCNC2, FOXF1, MAP3K12, WNT2B, MAP3K11, SMAD9, EPHA5, PRSS21, COQ9, ASIC3, LAX1, TGFBR2, DDX1, SLC9A6, ELL, TSHB, TWIST2, NDUFB11, SMAD4, LGALS3BP, MIR21,
ANGPT1, KL, KCNJ14, GK, RET, HDX, ECE1, S1PR5, CTSL, FGF9, NBAS, CUBN, STXBP2, BMPR1B, EXOC2, GRHL2, PYCARD, MMP16, SIX6, HMOX2, GTF2I, LAMC2, EVC, RAB11B, LHX4,
FAM3C, REG1A, HBEGF, TNS2, ESCO2, RYR3, EPHA1, PLLP, ALG11, CDCP1, ELN, ITCH, RAET1E, CDC16, PLCB4, MCOLN1, STARD13, FRMD7, PKHD1, HNF4A, PDE10A, IL1R2, BTC, SPRR1B, TRPS1,
TWIST1, ENPP3, GOLPH3, SRY, PDE6G, SDC4, MPIG6B, S100G, TLX1, CASP7, KCNJ9, HEXB, MEF2D, PGC, MEIS2, DUSP5, CKAP2, SLC2A9, AMBP, TRPC4, RDH10, GFER, SEPTIN2, CTNNA1, DEFB103B,
SERPINB3, BORA, ARNT2, MARCKS, ERC1, PDP1, PCLO, GOSR2, INTS11, ATM, LMO1, RHOD, STX2, ACOD1, RIMS1, GTSE1, SARS1, DPP7, SULT4A1, PAH, MYD88, DYNC1LI1, ROR2, FBXO17, UNC5B,
PDE1A, A4GALT, SERPINB4, C4A, CSK, KRT19, UBE2V2, SYT7, DNASE1L2, OXGR1, MATN1, SLC35B4, FAT4, TGIF1, MED12, TSHR, VAPA, CNMD, RECK, ZNF354B, TLR5, WASF2, ARSB, CRTC3, CFP,
EEF1A1P6, BDP1, PPP2R2A, SGTA, PNLIPRP1, CD84, HEXA, NQO2, TES, GNPTG, AGR2, DNASE1L3, KRT6B, SLC38A1, GAS2, UNC13B, P3H1, NPB, ADAR, SIM1, ERF, TOMM20, SLC25A20, PAK3, BMP6,
MVD, GLA, LIF, LONP1, KLF12, SLC2A2, KCNJ4, SLC13A5, DGAT2L6, SETD2, PRKAG3, TRPM8, EPOR, LIM2, COX6C, CLDN18, DLX1, SLC31A1, FABP7, CHD4, PRKAR2B, CMA1, PPP6C, ENPP1, DUSP6,
IMMT, ANKH, MYOG, TANC2, ELF3, PPP5C, GDF5, EHD1, PPP3CC, CAMKK2, ALOX12, PI15, PPP2CB, DMRTA1, TNS1, NFKB1, SIX2, LTA, FGA, AMHR2, EEF1A1, SH3PXD2B, ARAF, PPAN, PPEF1,
WNK4, PER1, SYNGR2, AK2, ENTPD8, PPP1CB, FLOT2, KRT83, SNAI2, GRM8, POLK, AMOTL1, CCNF, SSTR5, INPP1, MT2A, KCNK2, PEG10, PPP3CB, PIK3R1, RICTOR, GPAT4, NHERF1, KCNJ5, RIPK1,
PPP1CC, CD27, TLR9, ANTXR2, SETD1A, CCN2, BCAN, RO60, SMCP, PTGDR2, SLC38A2, CTSG, WNK1, RCVRN, HEXD, MEIS1, SPINK1, CLCN3, PPP3CA, XPNPEP2, KIF22, PPP1R13B, DNASE1L1, CD86, ANXA2,
C5AR1, AREG, KLHL2, CTSH, DCLK1, LSR, SCX, TCN1, HP, FDCSP, FAM120A, F9, MT1A, SNAI1, KRT84, SLC18A3, S100A9, PRDM16, GLI1, ATP2A3, EXOSC8, CLEC2A, GP2, HEYL, WEE1,
PRR4, HPR, PER2, PRODH, DSC3, PPP4C, CD151, ID4, ACAN, RPL13A, POLDIP3, TLK2, HOMER1, PCP2, GFRA1, PROM2, GLI2, BIN1, TAB1, RAB1A, RAB3A, AQP12A, PPP1CA, CTSS, NOD2,
SEMA3E, DSG2, IGBP1, SNAP23, SPRR2A, TMSB10, CAPG, DAXX, CD99, HES1, GALP, MCPH1, FEZ1, NOD1, XPO1, KCNJ3, PTPRD, CMAS, LBP, ARNT, GPI, ENPP2, PPP2CA, GCK, CECR2,
MIXL1, GAL, COL7A1, ARF6, MCL1, FDX1, EEA1, CFHR1, PLP1, SLC1A1, APCDD1, SHF, SND1, SPTBN1, PHF12, CHD1L, SDHA, SERPINA6, GREM2, F8, GRIA3, CYREN, PREP, KIF1B, MMP25,
TNFSF11, KIF17, CTSK, TEF, ADCY5, GDF7, PRB3, BEAN1, TPH1, PRSS12, MAP2K3, DUX4L4, DUX4L9, MAN2B1, ALX4, NID2, KIF3B, POLB, OR10T2, S1PR3, CNN1, POSTN, BCL6, MAEA, SPRY1,
KARS1, TGFBR1, NCOR1, CELA1, HAT1, KCNJ2, LAMB2, LRRTM1, BHMT, TRPC1, SPRR3, DNAI1, ADCY3, HSD17B2, UBC, USP9X, CARD9, POU1F1, TPSG1, CTNNBIP1, HYLS1, POLE, CAMLG, CACNA1S, H2AX,
KIT, FMN1, LMO2, PTER, GRIP1, NAGA, SNCG, NFKBIA, RARG, TAMALIN, TRIM33, SQLE, P2RY11, PPAN-P2RY11, LGALS7B, KLF7, PTGES3, LRIG1, ATP2B4, RPS27A, SCNN1B, STX8, DLG1, DDN, RNASE1,
ATP7A, S100A4, TNFRSF1A, RAP2B, IGHG1, GNAQ, SELENOM, KRTAP1-3, SOX5, REXO1L1P, RABAC1, MYH10, STAT3, KCNJ8, SAR1A, ALDH1A1, SIRT6, CCL4, ARF3, TMEM11, MAPKAPK2, MYC, BBS4, RB1, TMPRSS15,
KRTAP1-1, NHLH2, TCERG1, ACOT7, CACNA1G, SEC24B, CDIPT, MON1A, SDSL, CELA3B, PRSS58, DIO3, C3, AKR1B1, PPARD, FHL1, PPP1R12A, HOXB2, LPCAT1, MACF1, PHC2, DHCR7, PODN, ETFA, DLK1,
PGLS, EEF1A2, DENR, UGDH, CENPV, CHKA, RPS7, SMARCC2, SLC4A1, RPS16, CLCN5, LMX1B, PTPN12, NUP62, ARHGEF11, MDH1, TPRG1L, SYNJ1, NEU1, SNRNP40, DIO2, ASPN, SSTR3, ZEB2, MBNL1,
TSPAN12, KLK11, EPB41L2, HAND1, GNAT2, SNX9
